microRNA set: ABL1
Species: Homo sapiens
Database: miEAA, miRTarBase mature

microRNAs (64):
- hsa-miR-1537-5p
- hsa-miR-423-5p
- hsa-miR-125b-5p
- hsa-miR-1233-5p
- hsa-miR-4300
- hsa-miR-548b-3p
- hsa-miR-3173-3p
- hsa-miR-4508
- hsa-miR-6802-5p
- hsa-miR-17-3p
- hsa-miR-762
- hsa-miR-6726-5p
- hsa-miR-509-3-5p
- hsa-miR-6778-5p
- hsa-miR-5591-5p
- hsa-miR-5008-5p
- hsa-miR-765
- hsa-miR-4781-5p
- hsa-miR-583
- hsa-miR-4723-5p
- hsa-miR-455-3p
- hsa-miR-185-3p
- hsa-miR-203a-3p
- hsa-miR-509-5p
- hsa-miR-30a-5p
- hsa-miR-7854-3p
- hsa-miR-5001-5p
- hsa-miR-6815-5p
- hsa-miR-4695-5p
- hsa-miR-149-5p
- hsa-miR-6870-5p
- hsa-miR-221-5p
- hsa-miR-7106-5p
- hsa-miR-663a
- hsa-miR-3621
- hsa-miR-4511
- hsa-miR-4718
- hsa-miR-6825-5p
- hsa-miR-4498
- hsa-miR-6891-5p
- hsa-miR-218-5p
- hsa-miR-4999-5p
- hsa-miR-744-5p
- hsa-miR-342-3p
- hsa-miR-1908-5p
- hsa-miR-920
- hsa-miR-6090
- hsa-miR-8073
- hsa-miR-4779
- hsa-miR-3622b-5p
- hsa-miR-6787-5p
- hsa-miR-6865-5p
- hsa-miR-5698
- hsa-miR-4720-5p
- hsa-miR-4418
- hsa-miR-484
- hsa-miR-5588-5p
- hsa-miR-4799-3p
- hsa-miR-6827-5p
- hsa-miR-7111-5p
- hsa-miR-29a-3p
- hsa-miR-4492
- hsa-miR-3184-5p
- hsa-let-7b-5p
